Organism: Mus musculus
Source: MSigDB 2026.2.Mm, GO biological process

Members (327):
Nadk, Cmas, Ndufs4, Aspdh, Elovl5, Dld, Kmo, Ndufs2, Adss2, Pdk4, Nmnat3, Rd3, Pdk2, Nudt2, Mmut, Gfpt2, Atp5pd, Ndufb11, Ndufb10, Dck, Nmrk1, Ampd1, Sirt4, Cox11, Sphk2,
Ndufs3, Ugdh, Ndufa1, Pdhx, Uxs1, Stat3, Entpd8, Pdk3, Gcdh, Slc25a42, Entpd1, Acsl1, Elovl7, Slc25a51, Cmpk2, Atp5mc3, Uap1, Ndufc1, Shmt1, Ndufab1, Atp5f1c, Cad, Ndufs7, Elovl3, mt-Nd3,
Nme4, Dguok, Acsl6, Ndufa12, Adcy5, Pank1, Prpsap1, Gucy1a1, Ndufa2, Atp5me, Gmps, mt-Nd6, Trem2, Vdac1, Hprt1, Kynu, Cox6b2, Ppara, Impdh2, Pank3, Pdha2, Nme5, Ndufa11, Ednrb, Nppa,
Pdk1, Ndufb4, Sdhc, Gucy2g, Cda, Npr2, Ndufa13, Ndufb1, Vcp, Acsl4, Ndufs8, Prpsap2, Cartpt, Gnpnat1, Amdhd2, mt-Nd4, Oas1a, Umps, Il4, Atp5mg, Acly, Ampd3, Adcy6, Npr3, Prps1l3,
Adcy3, Gmpr2, Tpk1, Fam3a, Ndufb7, Nppb, Slc25a16, Adcyap1r1, Adcy4, Ctps2, Map2k1, Elovl6, Atp5f1a, Ndufv3, Prps1, Pdp1, Atp5f1d, Ndufs5, Hnf1a, Mthfd1, Pdhb, Ndufb9, Adora2b, Coasy, Naprt,
Acss2, Atpsckmt, Gmpr, Bcl2l13, Myc, Nmnat1, mt-Nd4l, Pmm1, Gucy1b1, mt-Atp8, Ndufa7, Dip2a, Pdha1, Ptger2, Ndufa6, Mpc2, Gnpda1, Snca, Qprt, Adsl, Nme1, Adcy7, Slc4a7, Ndufb5, Pmm2,
Papss1, Adk, Gucy2c, Ido2, Gfpt1, Antkmt, Gucy1a2, Pnp2, Impdh1, Ppcdc, Ndufb6, Gmppb, Guk1, Prps2, Rrm1, Nagk, Tafazzin, Ogdh, Ak4, Atp5po, Pgm3, Atp5if1, Nppc, Adcy9, Slc25a13,
Fcsk, Pid1, Afmid, Gucy1b2, mt-Nd5, Bcl2l1, Hk1, Mlycd, Ppcs, Ldhd, Guca1a, Rrm2, Gmppa, Atp5mc1, Ldhc, Ndufb3, Pnp, Sdha, Uckl1, Haao, Gart, Prkn, Tk1, Ak2, Dlat,
Adcy2, Paics, Parp1, Ndufa8, Kars1, Nmnat2, Fpgt, Ak3, Ndufs6, Tk2, Nampt, Atp5mf, Ptger3, Gucy2e, Uck1, Atp5pf, Atp5f1b, Aprt, Tmsb4x, Gucy2d, Ndufv2, Pdpr, Papss2, Adcy1, Rfk,
Nme7, Ntsr1, Eno1, Ndufb2, Fam210b, Dnajc30, mt-Nd1, Ndufa10, Atp5mc2, Pcca, Nme9, Adcy10, Acss1, Acaca, Stoml2, Ndufv1, Upp1, Dcakd, Ndufa3, Sdhd, Cdadc1, Acsl5, Mpi, Adcyap1, Pank4,
Slc25a12, Uap1l1, Nans, Adcy8, Dtymk, Pgk1, Atic, Sdhb, Ndufs1, Pank2, Letmd1, Atp5pb, Dhodh, Lipa, Nme3, Tyms, Npr1, Bckdk, Slc35c1, Atg5lrt, Elovl1, Prps1l1, mt-Nd2, Nanp, Gars1,
Uprt, Rrm2b, Nme2, Ak9, Acot7, Mpc1, Elovl4, Ndufa5, Ada, Gmds, Ndufa9, Ptger4, Dlst, G6pdx, Ndufb8, Flad1, Ampd2, Idh2, Pth2, Pfas, Acacb, Fasn, mt-Atp6, Ndufc2, Atp5f1e,
Nme6, Gne, Acat1, Dut, Dctd, Ak1, Aldoa, Ostn, Mcee, Ppat, Adss1, Ctps1, Tgfb1, Gnpda2, Gucy2f, Ido1, Nmrk2, Nadsyn1, Hpca, Uck2, Gfus, Upp2, Fuom, Cmpk1, Tbpl1,
Oasl2, Mapk1

Gene set: GOBP_NUCLEOSIDE_PHOSPHATE_BIOSYNTHETIC_PROCESS
nucleoside phosphate biosynthetic process
Exact source: GO:1901293
